Gene set: decreased hair follicle number
Species: Mus musculus (genes given as human orthologs)
Database: Harmonizome dataset MPO Gene-Phenotype Associations
Description: fewer number of the epidermal invaginations from which the hair shaft develops (Mammalian Phenotype Ontology, MP_0000379)
Link: http://www.informatics.jax.org/searches/Phat.cgi?id=MP:0000379
Set type: phenotype
Association: gene-phenotype associations from phenotyping studies of knockout mice
Measurement: association by various assays depending on phenotype

Genes (34):
ATR, B4GALT1, BRCA1, CISD2, CTNNB1, EDARADD, EGFR, FGF10, FGFR2, FIG4, IGF1R, IRF6, ITGB6, KL, KSR1, LEF1, LHX2, MPV17, MPZL3, MTA2, NCOA6, PDS5A, PNN, PRSS8, SCD,
SFN, SLC27A4, ST14, STAG1, TAL1, TP63, TRPS1, TWIST2, ZDHHC13
